Chondrodysplasia Punctata
Homo sapiens, miEAA, MNDR precursor

microRNAs (12):
hsa-mir-1184-1, hsa-mir-124-2, hsa-mir-124-3, hsa-mir-151a, hsa-mir-1972-1, hsa-mir-203a, hsa-mir-371a, hsa-mir-451a, hsa-mir-486-1, hsa-mir-509-1, hsa-mir-663a, hsa-mir-664a
